Organism: Homo sapiens
Source: Harmonizome dataset DisGeNET Gene-Disease Associations
Set type: disease
Association: gene-disease associations curated from genetic association studies
Measurement: genetic association by data aggregation from genome-wide association and other genetic association studies

Genes (15):
- KCNAB2 (potassium voltage-gated channel subfamily A regulatory beta subunit 2)
- CXCR4 (C-X-C motif chemokine receptor 4)
- RERE (arginine-glutamic acid dipeptide repeats)
- ALMS1 (ALMS1 centrosome and basal body associated protein)
- PDE4D (phosphodiesterase 4D)
- PCNT (pericentrin)
- DHH (desert hedgehog signaling molecule)
- TWIST2 (twist family bHLH transcription factor 2)
- SRY (sex determining region Y)
- PRDM16 (PR/SET domain 16)
- PRKAR1A (protein kinase cAMP-dependent type I regulatory subunit alpha)
- NSUN2 (NOP2/Sun RNA methyltransferase 2)
- LIG4 (DNA ligase 4)
- SKI (SKI proto-oncogene)
- GABRD (gamma-aminobutyric acid type A receptor subunit delta)

Gene list: Abnormality Of Female External Genitalia
An abnormality of the female external genitalia. (Human Phenotype Ontology, HP_0000055)
Link: https://www.disgenet.org/browser/0/1/0/C4021822
